Imagawa-Matsumoto syndrome
Homo sapiens, Orphanet rare diseases and associated genes

A rare PRC-2 complex-related overgrowth spectrum disorder characterized by generalized pre- and post-natal overgrowth, dysmorphic features (including macrocephaly, prominent forehead, round face, hypertelorism, down-slanting palpebral fissures, and low and broad nasal bridge), intellectual disability, scoliosis, and excessive loose skin. While these clinical features are shared with other diseases-Weaver syndrome and Cohen-Gibson syndrome- in the spectrum), they are less prevalent. Retrognathia, hoarse/low-pitched cry and a low nasal bridge are usually absent.

Identifier: ORPHA:659463
Parent terms: is a PRC-2 complex-related overgrowth spectrum

Associated genes (1):
- SUZ12 (SUZ12 polycomb repressive complex 2 subunit): disease-causing germline mutation(s), PMID:30019515
